Relations of Homo sapiens PET117 in MSigDB transcription factor motif sets, through Pathway Commons

PET117 has its expression controlled by ARNT; FOXO4; LEF1; MYC; SREBF1; SRY; TEAD1.